Gene list: integumentary system
Species: Drosophila melanogaster
Database: FlyEnrichr library Anatomy GeneRIF Predicted zscore
Set type: genes predicted for the term from their co-expression with genes already linked to it

Genes (14):
- en (engrailed)
- kkv (krotzkopf verkehrt)
- Wnt5 (Wnt oncogene analog 5)
- hbs (hibris)
- wg (wingless)
- Inx2 (Innexin 2)
- hh (hedgehog)
- Inx3 (Innexin 3)
- shg (shotgun)
- Cirl (Calcium-independent receptor for alpha-latrotoxin)
- ci (cubitus interruptus)
- ds (dachsous)
- ed (echinoid)
- N (Notch)
